# Proportionate short stature

Organism: Homo sapiens
Source: DisGeNET, all sources
Class: Finding

Score 0.1 to 0.3 (19):
ACAN, ATR, BRAF, CAPN1, CTNNB1, DNMT3A, FBN1, FOXG1, HADH, NPR2, PEX6, SON, STAT5B, TBCE, TKT, TRPS1, ZMPSTE24, ADAMTS10, MED25

UMLS: C0878660
